Organism: Rattus norvegicus
Source: miRDB v6.0
Method: targets predicted by MirTarget, scored from 50 to 100; a score above 80 is most likely real

Predicted targets, score 80 to 90 (132):
- Abcb9 (ATP binding cassette subfamily B member 9)
- Abhd17b (abhydrolase domain containing 17B, depalmitoylase)
- Acly (ATP citrate lyase)
- Acss3 (acyl-CoA synthetase short-chain family member 3)
- Adamts10 (ADAM metallopeptidase with thrombospondin type 1 motif, 10)
- Ak2 (adenylate kinase 2)
- Akirin1 (akirin 1)
- Apobec3 (apolipoprotein B mRNA editing enzyme catalytic subunit 3)
- Aqp11 (aquaporin 11)
- Arhgef37 (Rho guanine nucleotide exchange factor 37)
- B4galt3 (beta-1,4-galactosyltransferase 3)
- Bex3 (brain expressed X-linked 3)
- Bltp1 (bridge-like lipid transfer protein family member 1)
- Brsk1 (BR serine/threonine kinase 1)
- C2h1orf52 (similar to human chromosome 1 open reading frame 52)
- Capn15 (calpain 15)
- Cblb (Cbl proto-oncogene B)
- Ccnj (cyclin J)
- Cdh11 (cadherin 11)
- Chka (choline kinase alpha)
- Cipc (CLOCK-interacting pacemaker)
- Ckap4 (cytoskeleton-associated protein 4)
- Clk2 (CDC-like kinase 2)
- Cnot1 (CCR4-NOT transcription complex, subunit 1)
- Cnrip1 (cannabinoid receptor interacting protein 1)
- Cpne8 (copine 8)
- Csf1 (colony stimulating factor 1)
- Dcdc2a (doublecortin domain containing 2a)
- Dclk1 (doublecortin-like kinase 1)
- Dkk2 (dickkopf WNT signaling pathway inhibitor 2)
- Dnajc27 (DnaJ heat shock protein family (Hsp40) member C27)
- Evi5 (ecotropic viral integration site 5)
- Eya4 (EYA transcriptional coactivator and phosphatase 4)
- Fam133b (family with sequence similarity 133, member B)
- Fbxo9 (f-box protein 9)
- Flrt3 (fibronectin leucine rich transmembrane protein 3)
- Fndc8 (fibronectin type III domain containing 8)
- Foxo1 (forkhead box O1)
- Foxp4 (forkhead box P4)
- Frs3 (fibroblast growth factor receptor substrate 3)
- Fzd4 (frizzled class receptor 4)
- Gatc (glutamyl-tRNA amidotransferase subunit C)
- Gltp (glycolipid transfer protein)
- Gpc5 (glypican 5)
- Grb2 (growth factor receptor bound protein 2)
- Grin2d (glutamate ionotropic receptor NMDA type subunit 2D)
- Gspt1 (G1 to S phase transition 1)
- Gsta3 (glutathione S-transferase alpha 3)
- Hbegf (heparin-binding EGF-like growth factor)
- Hcn4 (hyperpolarization activated cyclic nucleotide-gated potassium channel 4)
- Hlx (H2.0-like homeobox)
- Ing5 (inhibitor of growth family, member 5)
- Insr (insulin receptor)
- Kcnk5 (potassium two pore domain channel subfamily K member 5)
- Kdm3a (lysine demethylase 3A)
- Klf3 (KLF transcription factor 3)
- Kmt5b (lysine methyltransferase 5B)
- Limk1 (LIM domain kinase 1)
- Lpcat2 (lysophosphatidylcholine acyltransferase 2)
- Mal2 (mal, T-cell differentiation protein 2)
- Mamdc4 (MAM domain containing 4)
- Map3k14 (mitogen-activated protein kinase kinase kinase 14)
- Matn3 (matrilin 3)
- Mdfi (MyoD family inhibitor)
- Myef2 (myelin expression factor 2)
- Myt1 (myelin transcription factor 1)
- Nap1l5 (nucleosome assembly protein 1-like 5)
- Ncald (neurocalcin delta)
- Nek6 (NIMA-related kinase 6)
- Neurl4 (neuralized E3 ubiquitin protein ligase 4)
- Nod2 (nucleotide-binding oligomerization domain containing 2)
- Nova1 (NOVA alternative splicing regulator 1)
- Npepps (aminopeptidase puromycin sensitive)
- Nr1d2 (nuclear receptor subfamily 1, group D, member 2)
- Optn (optineurin)
- Pank1 (pantothenate kinase 1)
- Pard6b (par-6 family cell polarity regulator beta)
- Pde8b (phosphodiesterase 8B)
- Pdgfra (platelet derived growth factor receptor alpha)
- Plcl2 (phospholipase C-like 2)
- Plcxd2 (phosphatidylinositol-specific phospholipase C, X domain containing 2)
- Plxnd1 (plexin D1)
- Poglut1 (protein O-glucosyltransferase 1)
- Pom121 (POM121 transmembrane nucleoporin)
- Ppif (peptidylprolyl isomerase F)
- Ppp1r1c (protein phosphatase 1, regulatory (inhibitor) subunit 1C)
- Ppp4r2 (protein phosphatase 4, regulatory subunit 2)
- Prkaa2 (protein kinase AMP-activated catalytic subunit alpha 2)
- Prkcb (protein kinase C, beta)
- Prr9 (proline rich 9)
- Psma1 (proteasome 20S subunit alpha 1)
- Rbfox1 (RNA binding fox-1 homolog 1)
- Rgs1 (regulator of G-protein signaling 1)
- Rgs8 (regulator of G-protein signaling 8)
- Rnf14 (ring finger protein 14)
- Ror1 (receptor tyrosine kinase-like orphan receptor 1)
- Rreb1 (ras responsive element binding protein 1)
- Satb2 (SATB homeobox 2)
- Sell (selectin L)
- Serpini1 (serpin family I member 1)
- Setd5 (SET domain containing 5)
- Sfrp1 (secreted frizzled-related protein 1)
- Sim1 (SIM bHLH transcription factor 1)
- Sorl1 (sortilin related receptor 1)
- Spry2 (sprouty RTK signaling antagonist 2)
- Stag1 (STAG1 cohesin complex component)
- Stk38 (serine/threonine kinase 38)
- Stk39 (serine threonine kinase 39)
- Stradb (STE20 related adaptor beta)
- Tfap2b (transcription factor AP-2 beta)
- Tmem177 (transmembrane protein 177)
- Tmem243 (transmembrane protein 243)
- Tnfrsf26 (tumor necrosis factor receptor superfamily, member 26)
- Tril (TLR4 interactor with leucine-rich repeats)
- Tspyl4 (TSPY-like 4)
- Uba6 (ubiquitin-like modifier activating enzyme 6)
- Ube2n (ubiquitin-conjugating enzyme E2N)
- Ube2v1 (ubiquitin conjugating enzyme E2 V1)
- Ubp1 (upstream binding protein 1)
- Unc13c (unc-13 homolog C)
- Usp25 (ubiquitin specific peptidase 25)
- Usp34 (ubiquitin specific peptidase 34)
- Usp42 (ubiquitin specific peptidase 42)
- Vdac3 (voltage-dependent anion channel 3)
- Vps13a (vacuolar protein sorting 13 homolog A)
- Vsig10 (V-set and immunoglobulin domain containing 10)
- Wdr37 (WD repeat domain 37)
- Wsb1 (WD repeat and SOCS box-containing 1)
- Xpnpep2 (X-prolyl aminopeptidase 2)
- Ywhaq (tyrosine 3-monooxygenase/tryptophan 5-monooxygenase activation protein, theta)
- Zbtb39 (zinc finger and BTB domain containing 39)
- Zfp189 (zinc finger protein 189)

Predicted targets, score 90 to 100 (108):
- Abhd17c (abhydrolase domain containing 17C, depalmitoylase)
- Acta2 (actin alpha 2, smooth muscle)
- Adam19 (ADAM metallopeptidase domain 19)
- Adcyap1r1 (ADCYAP receptor type I)
- Add1 (adducin 1)
- Adora2b (adenosine A2B receptor)
- Aff4 (ALF transcription elongation factor 4)
- Aldh5a1 (aldehyde dehydrogenase 5 family, member A1)
- Alkal2 (ALK and LTK ligand 2)
- Ankrd17 (ankyrin repeat domain 17)
- Ankrd42 (ankyrin repeat domain 42)
- Apaf1 (apoptotic peptidase activating factor 1)
- Appbp2 (amyloid beta precursor protein binding protein 2)
- Arfgef1 (ARF guanine nucleotide exchange factor 1)
- Arhgap1 (Rho GTPase activating protein 1)
- B3gnt7 (UDP-GlcNAc:betaGal beta-1,3-N-acetylglucosaminyltransferase 7)
- Btg2 (BTG anti-proliferation factor 2)
- C2cd2 (C2 calcium-dependent domain containing 2)
- Ccm2 (CCM2 scaffold protein)
- Ccnk (cyclin K)
- Cdip1 (cell death-inducing p53 target 1)
- Cds1 (CDP-diacylglycerol synthase 1)
- Crebrf (CREB3 regulatory factor)
- Cth (cystathionine gamma-lyase)
- Dcun1d4 (defective in cullin neddylation 1 domain containing 4)
- Dot1l (DOT1 like histone lysine methyltransferase)
- Dram2 (DNA damage regulated autophagy modulator 2)
- E2f7 (E2F transcription factor 7)
- Edrf1 (erythroid differentiation regulatory factor 1)
- Eef1akmt2 (EEF1A lysine methyltransferase 2)
- En2 (engrailed homeobox 2)
- Epb41l4a (erythrocyte membrane protein band 4.1 like 4A)
- Fam193b (family with sequence similarity 193, member B)
- Fam91a1 (family with sequence similarity 91, member A1)
- Fas (Fas cell surface death receptor)
- Fosb (FosB proto-oncogene, AP-1 transcription factor subunit)
- Gab1 (GRB2-associated binding protein 1)
- Gata2 (GATA binding protein 2)
- Gca (grancalcin)
- Gcc2 (GRIP and coiled-coil domain containing 2)
- Get1 (guided entry of tail-anchored proteins factor 1)
- Gosr2 (golgi SNAP receptor complex member 2)
- Gria4 (glutamate ionotropic receptor AMPA type subunit 4)
- Hyal4 (hyaluronidase 4)
- Kbtbd8 (kelch repeat and BTB domain containing 8)
- Kcna4 (potassium voltage-gated channel subfamily A member 4)
- Kcnk2 (potassium two pore domain channel subfamily K member 2)
- Kctd8 (potassium channel tetramerization domain containing 8)
- L2hgdh (L-2-hydroxyglutarate dehydrogenase)
- Lpar6 (lysophosphatidic acid receptor 6)
- Map1b (microtubule-associated protein 1B)
- Mier3 (MIER family member 3)
- Mknk2 (MAPK interacting serine/threonine kinase 2)
- Mmd (monocyte to macrophage differentiation-associated)
- Naa11 (N(alpha)-acetyltransferase 11, NatA catalytic subunit)
- Nabp1 (nucleic acid binding protein 1)
- Nav2 (neuron navigator 2)
- Nemp2 (nuclear envelope integral membrane protein 2)
- Nipal4 (NIPA-like domain containing 4)
- Nr2f6 (nuclear receptor subfamily 2, group F, member 6)
- Nrarp (Notch-regulated ankyrin repeat protein)
- Nufip1 (nuclear FMR1 interacting protein 1)
- Paqr9 (progestin and adipoQ receptor family member 9)
- Pax9 (paired box 9)
- Pdia5 (protein disulfide isomerase family A, member 5)
- Pds5b (PDS5 cohesin associated factor B)
- Peli2 (pellino E3 ubiquitin protein ligase family member 2)
- Pik3ca (phosphatidylinositol-4,5-bisphosphate 3-kinase, catalytic subunit alpha)
- Pkia (cAMP-dependent protein kinase inhibitor alpha)
- Pla2g6 (phospholipase A2 group VI)
- Plk2 (polo-like kinase 2)
- Pnkd (PNKD metallo-beta-lactamase domain containing)
- Pparg (peroxisome proliferator-activated receptor gamma)
- Ppp1cc (protein phosphatase 1 catalytic subunit gamma)
- Rbpms2 (RNA binding protein, mRNA processing factor 2)
- Retreg3 (reticulophagy regulator family member 3)
- Rnf139 (ring finger protein 139)
- Rpgrip1l (Rpgrip1-like)
- Runx1 (RUNX family transcription factor 1)
- Sema6d (semaphorin 6D)
- Slc25a25 (solute carrier family 25 member 25)
- Slc34a2 (solute carrier family 34 member 2)
- Slc35f1 (solute carrier family 35, member F1)
- Slc6a1 (solute carrier family 6 member 1)
- Slc7a11 (solute carrier family 7 member 11)
- Slitrk1 (SLIT and NTRK-like family, member 1)
- Spta1 (spectrin, alpha, erythrocytic 1)
- St14 (ST14 transmembrane serine protease matriptase)
- St6galnac3 (ST6 N-acetylgalactosaminide alpha-2,6-sialyltransferase 3)
- Szrd1 (SUZ RNA binding domain containing 1)
- Thrb (thyroid hormone receptor beta)
- Tlk2 (tousled-like kinase 2)
- Tmem170a (transmembrane protein 170A)
- Tnpo1 (transportin 1)
- Tnrc18 (trinucleotide repeat containing 18)
- Tor1b (torsin family 1, member B)
- Trappc8 (trafficking protein particle complex subunit 8)
- Trim23 (tripartite motif-containing 23)
- Trmt10c (tRNA methyltransferase 10C, mitochondrial RNase P subunit)
- Ugcg (UDP-glucose ceramide glucosyltransferase)
- Ugt2b7 (UDP glucuronosyltransferase family 2 member B7)
- Usp46 (ubiquitin specific peptidase 46)
- Utp23 (UTP23, small subunit processome component)
- Vav2 (vav guanine nucleotide exchange factor 2)
- Ypel2 (yippee-like 2)
- Zfp143 (zinc finger protein 143)
- Zhx1 (zinc fingers and homeoboxes 1)
- Zmat3 (zinc finger, matrin type 3)

Transcript models since retired from RefSeq, score 80 or more (1):
NM_001108631

microRNA: rno-miR-27a-3p
